# Kallmann syndrome

Organism: Xenopus laevis
Source: Alliance of Genome Resources disease annotations
Evidence codes: IEA electronic annotation

A hypogonadotropic hypogonadism with a defective sense of smell (anosmia or hyposmia).

Associated genes (4):
- fgfr1.L (fibroblast growth factor receptor 1 L homeolog): implicated via orthology, IEA based on FGFR1 (Hsa)
- fgfr1.S (fibroblast growth factor receptor 1 S homeolog): implicated via orthology, IEA based on FGFR1 (Hsa)
- sox10.L (SRY-box 10 L homeolog): implicated via orthology, IEA based on SOX10 (Hsa)
- sox10.S (SRY-box 10 S homeolog): implicated via orthology, IEA based on SOX10 (Hsa)

Further genes annotated to more specific terms (6):
- anos1.S (anosmin 1 S homeolog)
- prok2.S (prokineticin 2 S homeolog)
- prokr1.S (prokineticin receptor 1 S homeolog)
- prokr1.L (prokineticin receptor 1 L homeolog)
- prok2.L (prokineticin 2 L homeolog)
- anos1.L (anosmin 1 L homeolog)

Identifier: DOID:3614
Synonyms: anosmic hypogonadism; anosmic hypogonadisms; anosmic idiopathic hypogonadotropic hypogonadism; De Morsier-Kallman's syndrome; dysplasia olfactogenitalis of De Morsier; familial hypogonadism with anosmia
Parent terms: is a hypogonadotropic hypogonadism; is a syndrome; is a genetic disease; is a 46, XY Disorders of Sex Development
Child terms with annotated genes: hypogonadotropic hypogonadism 4 with or without anosmia (2); hypogonadotropic hypogonadism 2 with or without anosmia (2); hypogonadotropic hypogonadism 3 with or without anosmia (2); hypogonadotropic hypogonadism 1 with or without anosmia (2)
